Brugada syndrome 5
Homo sapiens, Alliance of Genome Resources disease annotations

A Brugada syndrome that has material basis in heterozygous mutation in the SCN1B gene on chromosome 19q13.

Identifier: DOID:0110222
Synonyms: BRGDA5
Parent terms: is a Brugada syndrome
Evidence codes: IAGP association of genotype and phenotype

Associated genes (1):
- SCN1B (sodium voltage-gated channel beta subunit 1): implicated, IAGP
